spinal disease
Drosophila melanogaster, Alliance of Genome Resources disease annotations

A bone disease that is located in the spine.

Identifier: DOID:0060564
Synonyms: spinal diseases
Parent terms: is a bone disease
Child terms with annotated genes: spondylocostal dysostosis (6); atelosteogenesis (2); lethal congenital contracture syndrome (10); chronic recurrent multifocal osteomyelitis (1); autosomal recessive cerebral arteriopathy with subcortical infarcts and leukoencephalopathy 2 (1); vertebral hypersegmentation and orofacial anomalies (1); spondyloepimetaphyseal dysplasia (24); acromesomelic dysplasia, Maroteaux type (2); achondrogenesis type IA (1); X-linked spondyloepiphyseal dysplasia tarda (1); autosomal dominant osteopetrosis 2 (1); Klippel-Feil syndrome (2); spondylosis (2); high grade glioma (181); spondylitis (19); Spinal Curvatures (39); Spinal Osteophytosis (1); Ossification of Posterior Longitudinal Ligament (1); Spinal Osteochondrosis (1)
Evidence codes: IEA electronic annotation

Associated genes (7):
- sima (similar): implicated via orthology, IEA based on HIF1A (Hsa)
- 5-HT2B (5-hydroxytryptamine (serotonin) receptor 2B): marker via orthology, IEA based on Htr2a (Rno)
- cher (cheerio): implicated via orthology, IEA based on FLNB (Hsa)
- CtsL4 (Cathepsin L4): marker via orthology, IEA based on Ctsl (Rno)
- trr (trithorax-related): marker via orthology, IEA based on KMT2D (Hsa)
- CtsL1 (Cathepsin L1): marker via orthology, IEA based on Ctsl (Rno)
- Akt (Akt kinase): marker via orthology, IEA based on AKT1 (Hsa)

Further genes annotated to more specific terms (281):
E(z), CG9701, Tes, Doc2, dmrt11E, Cht7, Atg7, Alk, gig, Mdr50, CG10226, mTor, Psi, CG7560, Spn27A, Cht10, fw, Lztr1, Ance-5, Caf1-180, Mhcl, ltl, Nos, Arp3, run,
CG4733, HDAC3, Gle1, btl, Dsor1, Apc, Nadsyn, Ance-4, NSD, Cirl, Sox102F, sage, Tl, ClC-b, CaMKII, DAT, Ance-2, betaTub85D, Acer, smo, Dsp1, betaTub60D, pll, unc-104, osa,
Ktch, CG13950, PolE1, dpp, Doc1, Ptp10D, CG3216, CG17528, rl, betaTub97EF, Hml, Gas41, spo, Tehao, beta3GalTII, Fadd, spri, Raf, Pten, Kdm5, spok, Rab10, CG7457, CG34355, Nrg,
Sk1, Dhc98D, Tet2, HtrA2, RpL5, Trhn, JhI-21, GlyT, gsb-n, Pop1, Idgf5, Fas2, CG33934, Rbf2, CG11444, l(2)k09022, lin-28, Cht9, mre11, Det, ltk, phtm, mnd, Apc2, Nf1,
Ufsp2, Mdr49, fkh, Gapdh2, Trs20, Mdr65, Idgf6, Fili, Indy-2, bbg, Cont, CG7497, CG4438, Su(fu), Pc, Shc, Wdr62, RunxA, GstT3, Ance, aPKC, Elp1, lic, not, CtsB,
Sec15, kat80, otk, Brd7-9, InR, Nrx-IV, Ercc1, RpL35A, RunxB, Idgf4, Kdm4B, ptc, B-H1, mav, GstT4, CG43366, Lpin, Ent1, Fas3, egg, Sirt2, Spn28Dc, Doc3, iav, knk,
CG10621, Rtel1, shi, Xpd, l(2)gl, CG14613, Idgf3, His3.3A, p53, Prosbeta1, Pkc53E, E2f1, Pi3K21B, Mhc, S1P, Sik3, DNAlig4, Tet, orb, NANS, CG2082, MESK2, Shaw, NfI, arm,
cos, Marcal1, krz, PHDP, gb, Cyp303a1, bel, btn, Ctl1, SmE, Bhmt, CG13793, Gmap, Idgf1, Ccn, prd, Ddrgk1, RpL13, Abd-B, MnM, Shawl, Indy, GstT2, mus201, inaC,
agt, Ddr, Sk2, Rab8, CG7772, Papss, htl, spn-B, Spn85F, Prestin, yki, CG6938, CG17698, Dok, NKAIN, niki, vg, Ras85D, CG9010, dtr, sktl, CG31183, smal, CG43373, cact,
nan, GstT1, Idgf2, CG6659, Nedd8, XRCC1, csul, Gapdh1, Caf1-105, CG7840, CG1698, Pvr, Hsc70-3, Kdm4A, Mayo, Zmynd10, CG8230, Fkbp14, Hasp, Cdk4, Drp1, EndoA, Pi3K92E, Pcmt, betaTub56D,
Pisd, Stat92E, asp, Drice, hop, stv, B-H2, eEF2, foi, Atg6, gsb, awd, His3.3B, Dcp-1, Ptp4E, p23, CycD, fng, Pvf1, Egfr, AdamTS-A, Decay, fabp, shot, XNP,
Idh, SiaT, myo, fh, csw, Ance-3
